Organism: Mus musculus
Source: Mouse Genome Informatics, Mammalian Phenotype annotations of single-gene genotypes

Genes whose perturbation gives this phenotype (11):
- Lmnb1 (lamin B1): Lmnb1<tm1Yxz>/Lmnb1<tm1Yxz> PMID:22116031
- Erbb2 (erb-b2 receptor tyrosine kinase 2): Erbb2<tm4(Erbb2)Mul>/Erbb2<tm1Haus> PMID:15496447; Erbb2<tm6(Erbb2)Mul>/Erbb2<tm1Haus> PMID:15496447; Erbb2<tm7(Erbb2)Mul>/Erbb2<tm1Haus> PMID:15496447
- Unc5c (unc-5 netrin receptor C): Unc5c<rcmTg(Ucp)1.23Kz>/Unc5c<rcmTg(Ucp)1.23Kz> PMID:16723533
- Cpeb4 (cytoplasmic polyadenylation element binding protein 4): Cpeb4<tm1a(EUCOMM)Wtsi>/Cpeb4<tm1a(EUCOMM)Wtsi> PMID:27381259
- Clp1 (CLP1, cleavage and polyadenylation factor I subunit): Clp1<tm1.1Pngr>/Clp1<tm1.1Pngr> PMID:23474986
- Stac3 (SH3 and cysteine rich domain 3): Stac3<tm1a(KOMP)Wtsi>/Stac3<tm1a(KOMP)Wtsi> PMID:23818578
- Ecel1 (endothelin converting enzyme-like 1): Ecel1<tm1Hiki>/Ecel1<tm1Hiki> PMID:20484637
- Chrng (cholinergic receptor, nicotinic, gamma polypeptide): Chrng<tm1(Chrne)Mknn>/Chrng<tm1(Chrne)Mknn> PMID:15905852
- Clip3 (CAP-GLY domain containing linker protein 3): Clip3<tm1.1Ics>/Clip3<tm1.1Ics> PMID:23482493
- Srrm4 (serine/arginine repetitive matrix 4): Srrm4<tm1b(EUCOMM)Wtsi>/Srrm4<tm1b(EUCOMM)Wtsi> PMID:25838543
- Musk (muscle, skeletal, receptor tyrosine kinase): Musk<tm1.2Ics>/Musk<tm1.2Ics> PMID:25810523

Phenotype: abnormal phrenic nerve innervation pattern to diaphragm
any changes in the placement, morphology or number of the portion of phrenic nerve fibers providing motor supply to the diaphragm
Identifier: MP:0012055
Parent terms: is a abnormal motor neuron innervation pattern; is a abnormal innervation pattern to muscle; is a abnormal phrenic nerve innervation pattern
